# nucleoside phosphate metabolic process

Organism: Canis lupus familiaris
Source: Gene Ontology annotations
Aspect: biological process
Further genes annotated only to more specific terms: 472
Evidence codes: IEA electronic annotation

The chemical reactions and pathways involving any phosphorylated nucleoside.

Genes annotated directly: involved in, IEA (7):
- A0A8I3NY31
- LOC102155863 (nucleoside diphosphate kinase A-like)
- LOC102156116 (nucleoside diphosphate kinase A-like)
- LOC483943 (nucleoside diphosphate kinase A-like)
- NME1 (non-metastatic cells 1, protein (NM23A) expressed in)
- NME2 (non-metastatic cells 2, protein (NM23B) expressed in)
- NUDT5 (nudix hydrolase 5)

Identifier: GO:0006753
Synonyms: nucleoside phosphate metabolism
Parent terms: is a organophosphate metabolic process; is a nucleobase-containing small molecule metabolic process
Child terms with annotated genes: acyl-CoA metabolic process (64); nucleotide metabolic process (368); nucleoside monophosphate metabolic process (61); nucleoside diphosphate metabolic process (97); purine nucleoside triphosphate metabolic process (185); pyrimidine nucleoside triphosphate metabolic process (30); nucleotide-sugar metabolic process (34); coenzyme A metabolic process (16); nucleoside bisphosphate metabolic process (7); nucleoside phosphate catabolic process (135); nucleoside phosphate biosynthetic process (249)
